Organism: Canis lupus familiaris
Source: Gene Ontology annotations
Aspect: cellular component
Evidence codes: IBA biological aspect of ancestor; IEA electronic annotation

Genes annotated directly (2):
- SNAP91 (synaptosome associated protein 91): is active in, IBA | located in, IEA
- PICALM (phosphatidylinositol binding clathrin assembly protein): located in, IEA

GO term: extrinsic component of presynaptic endocytic zone membrane
The component of the presynaptic endocytic zone membrane consisting of gene products and protein complexes that are loosely bound to one of its surfaces, but not integrated into the hydrophobic region.
Identifier: GO:0098894
Parent terms: is a extrinsic component of presynaptic membrane; part of presynaptic endocytic zone membrane
